Relations of Saccharomyces cerevisiae ARR2 in curated interaction databases, through Pathway Commons

ARR2 interacts with ESS1 (IntAct/BioGRID) [PMID 16606443].